GO term: amyloid-beta complex
Species: Gallus gallus
Database: Gene Ontology annotations
Description: Protein complex involved in modulation of signaling and synaptic function in the brain, predominantly in the cerebral cortex and hippocampus. Forms dimers and multimers of amyloid beta peptide 40 and peptide 42 (proteolytic cleavage products of amyloid beta A4 protein, also known as amyloid beta precursor protein). Mostly found in the extracellular space with a proportion occurring as membrane-bound species. Influences synaptic plasticity through various receptors, mediates dendritic spine loss leading to decreased synapse density, inhibits long-term potentiation (LTP) and enhances long-term depression (LTD). Soluble multimeric form is the main pathogenic species linked to Alzheimer's disease.
Identifier: GO:0106003
Synonyms: Abeta complex; amyloid beta complex; beta amyloid complex; beta-amyloid complex; betaA complex
Parent terms: is a protein-containing complex
Aspect: cellular component
Evidence codes: IEA electronic annotation

Genes annotated directly (1):
- APP (amyloid beta precursor protein): part of, IEA
